lissencephaly 9 with complex brainstem malformation
Caenorhabditis elegans, Alliance of Genome Resources disease annotations

A lissencephaly characterized by global developmental delay, impaired intellectual development with poor or absent speech, pachygyria, lissencephaly, and malformation of the brainstem that has material basis in heterozygous mutation in the MACF1 gene on chromosome 1p34.3.

Identifier: DOID:0112228
Synonyms: LIS9; lissencephaly 9; lissencephaly with brainstem hypoplasia; lissencephaly with decussation defect; posterior-predominant lissencephaly-broad flat pons and medulla-midline crossing defects syndrome; spectraplakinopathy type I
Parent terms: is a lissencephaly; is a autosomal dominant disease
Evidence codes: IEA electronic annotation

Associated genes (1):
- vab-10 (Calponin-homology (CH) domain-containing protein;GAR domain-containing protein;Microtubule-actin cross-linking factor 1;Nesprin-1;Spectrin beta chain): implicated via orthology, IEA based on MACF1 (Hsa)
